Foxo1 (forkhead box O1)
Mus musculus, RegNetwork

Targets (753):
1110020A21Rik, 1600020E01Rik, 1700010K23Rik, 1700123O21Rik, 2810404M03Rik, 3110039M20Rik, 4921504A21Rik, 4930455H04Rik, 4930488L21Rik, 4930523C07Rik, 4930539J05Rik, 4931408D14Rik, 4932412D23Rik, 4933428C19Rik, 5930438M14Rik, 9330111N05Rik, 9330117O12Rik, A330023F24Rik, A430035B10Rik, A930004D18Rik, Aatf, Abhd4, Acp2, Adam12, Adamts3,
Agrp, Akt1, Akt2, Akt3, Amn, Ank2, Ankfn1, Ankrd44, Ar, Arhgap28, Asah2, Asb15, Atp2b4, Atp6v1b1, Atxn7l1, Azi2, Babam1, Bahcc1, BC055402, Bcl10, Bcl2l11, Bcl6, Bcl9l, Bcor, Bdnf,
Bglap, Bglap2, Brd10, Brd3, Brd4, Bscl2, Bsx, Btf3l4, Btg1, C130021I20Rik, C1qtnf3, C78339, C87198, Cachd1, Cacna1d, Cacna1e, Cacng6, Cadps, Camta1, Cask, Ccdc112, Ccdc202, Ccdc92, Ccdc97, Ccnd1,
Ccnd2, Cd2ap, Cd44, Cdh16, Cdk2, Cdkn1a, Cebpa, Cenpi, Cep83os, Cep95, Cirsr, Cnnm3, Col5a2, Coq3, Coro6, Cpn1, Cracr2b, Creb5, Crebrf, Crim1, Csf1r, Ctnnb1, Ctsl, Ctxn3, Cxxc4,
Cyp7a1, D030025E07Rik, Dach1, Dach2, Dctn4, Dctn5, Ddb1, Ddit4, Ddx31, Dennd2a, Dhdds, Dleu2, Dlgap1, Dll1, Dlx6os1, Dmkn, Dnajc6, Dolk, Dpyd, Dpysl4, Dusp14, Dusp4, Dynlrb2, Dyrk1a, E130114P18Rik,
Eaf2, Ears2, Edn1, Efna1, Egln2, Eif4ebp2, Elavl4, Eml1, Ercc5, Ermn, Ern2, Etv5, Eva1a, Fam131b, Fam53c, Fbp1, Fbp2, Fbxo3, Fbxo32, Fbxw7, Fhl2, Fkbp7, Fli1, Fnip1, Foxo4,
Foxp2, Foxred1, Frmd8, Frmpd3, G6pc1, G6pc2, Gabarap, Gabpa, Gata3os, Gcat, Gfi1b, Glcci1, Gm10494, Gm10637, Gm10638, Gm10658, Gm11529, Gm11944, Gm15401, Gm17745, Gm3230, Gm3716, Gm5089, Gm5176, Gm6878,
Gm9899, Gna13, Gnrh1, Gpr52, Grb2, Gsx2, H2-DMa, H2bc6, Hapstr2, Harbi1, Hbp1, Hdac4, Helz, Hepacam2, Hexim1, Hivep2, Hnf4a, Hoxa1, Hoxb1, Hoxb3, Hoxd8, Iapp, Ica1, Id2, Ifitm10,
Ift43, Igf1r, Il1rapl1, Il21, Inhba, Ins1, Insr, Ipcef1, Irf4, Irs2, Irs3, Irs4, Irx3, Itgb7, Itpkb, Jag1, Kcnb2, Kcnip2, Kcnj16, Khnyn, Kif20a, Kiz, Klhdc2, Kremen1, Krit1,
Lcorl, Lef1, Leprotl1, Lgi1, Lhx6, Lingo2, Lmna, Lmo4, Lnx1, Lockd, Lpl, Lrpprc, Luzp1, Lyset, Maff, Marchf1, Mark3, Mat1a, Mdga1, Mdh1, Med13, Megf10, Mgam, Mgat4c, Mir100hg,
Mir103-1, Mir106b, Mir1187, Mir1195, Mir122, Mir125b-1, Mir125b-2, Mir130c, Mir137, Mir17, Mir17hg, Mir18, Mir181c, Mir181d, Mir1896, Mir1900, Mir1902, Mir1904, Mir1971, Mir199b, Mir19a, Mir19b-1, Mir20a, Mir2136, Mir2139,
Mir25, Mir2861, Mir3063, Mir3064, Mir30b, Mir30c-1, Mir30c-2, Mir30f, Mir322, Mir3473b, Mir351, Mir378b, Mir3960, Mir3964, Mir3967, Mir467g, Mir503, Mir5114, Mir5116, Mir5120, Mir5124b, Mir5126, Mir542, Mir6237, Mir6241,
Mir6337, Mir6353, Mir6355, Mir6362, Mir6368, Mir6373, Mir6379, Mir6395, Mir6402, Mir6406, Mir6411, Mir6414, Mir6415, Mir6419, Mir6538, Mir6541, Mir687, Mir688, Mir697, Mir718, Mir721, Mir767, Mir804, Mir882, Mir92-1,
Mir93, Mlh3, Mllt6, Mme, mmu-let-7c-1-3p, mmu-let-7c-5p, mmu-let-7e-3p, mmu-let-7e-5p, mmu-miR-100-3p, mmu-miR-100-5p, mmu-miR-103-1-5p, mmu-miR-103-3p, mmu-miR-106a-3p, mmu-miR-106a-5p, mmu-miR-106b-3p, mmu-miR-106b-5p, mmu-miR-1196-3p, mmu-miR-1196-5p, mmu-miR-122-3p, mmu-miR-122-5p, mmu-miR-1247-3p, mmu-miR-1247-5p, mmu-miR-1249-3p, mmu-miR-1249-5p, mmu-miR-125a-3p,
mmu-miR-125a-5p, mmu-miR-125b-1-3p, mmu-miR-125b-2-3p, mmu-miR-125b-5p, mmu-miR-126-3p, mmu-miR-126-5p, mmu-miR-1306-3p, mmu-miR-1306-5p, mmu-miR-133b-3p, mmu-miR-133b-5p, mmu-miR-137-3p, mmu-miR-137-5p, mmu-miR-140-3p, mmu-miR-140-5p, mmu-miR-142-3p, mmu-miR-142-5p, mmu-miR-149-3p, mmu-miR-149-5p, mmu-miR-150-3p, mmu-miR-150-5p, mmu-miR-154-3p, mmu-miR-154-5p, mmu-miR-17-3p, mmu-miR-17-5p, mmu-miR-181c-3p,
mmu-miR-181c-5p, mmu-miR-181d-3p, mmu-miR-181d-5p, mmu-miR-1843a-3p, mmu-miR-1843a-5p, mmu-miR-188-3p, mmu-miR-188-5p, mmu-miR-1897-3p, mmu-miR-1897-5p, mmu-miR-18a-3p, mmu-miR-18a-5p, mmu-miR-18b-3p, mmu-miR-18b-5p, mmu-miR-1929-3p, mmu-miR-1929-5p, mmu-miR-1930-3p, mmu-miR-1930-5p, mmu-miR-193a-3p, mmu-miR-193a-5p, mmu-miR-193b-3p, mmu-miR-193b-5p, mmu-miR-1943-3p, mmu-miR-1943-5p, mmu-miR-1948-3p, mmu-miR-1948-5p,
mmu-miR-1965, mmu-miR-199a-3p, mmu-miR-199a-5p, mmu-miR-199b-3p, mmu-miR-199b-5p, mmu-miR-19a-3p, mmu-miR-19a-5p, mmu-miR-19b-1-5p, mmu-miR-19b-2-5p, mmu-miR-19b-3p, mmu-miR-1b-3p, mmu-miR-1b-5p, mmu-miR-206-3p, mmu-miR-206-5p, mmu-miR-208b-3p, mmu-miR-208b-5p, mmu-miR-20a-3p, mmu-miR-20a-5p, mmu-miR-20b-3p, mmu-miR-20b-5p, mmu-miR-210-3p, mmu-miR-210-5p, mmu-miR-211-3p, mmu-miR-211-5p, mmu-miR-216a-3p,
mmu-miR-216a-5p, mmu-miR-216b-3p, mmu-miR-216b-5p, mmu-miR-217-3p, mmu-miR-217-5p, mmu-miR-21a-3p, mmu-miR-21a-5p, mmu-miR-23b-3p, mmu-miR-23b-5p, mmu-miR-24-1-5p, mmu-miR-24-3p, mmu-miR-25-3p, mmu-miR-25-5p, mmu-miR-27b-3p, mmu-miR-27b-5p, mmu-miR-28a-3p, mmu-miR-28a-5p, mmu-miR-3058-3p, mmu-miR-3058-5p, mmu-miR-3059-3p, mmu-miR-3059-5p, mmu-miR-3062-3p, mmu-miR-3062-5p, mmu-miR-3063-3p, mmu-miR-3063-5p,
mmu-miR-3064-3p, mmu-miR-3064-5p, mmu-miR-3074-1-3p, mmu-miR-3074-5p, mmu-miR-30b-3p, mmu-miR-30b-5p, mmu-miR-30c-1-3p, mmu-miR-30c-2-3p, mmu-miR-30c-5p, mmu-miR-3102-3p, mmu-miR-3102-3p.2-3p, mmu-miR-3102-5p, mmu-miR-3102-5p.2-5p, mmu-miR-3107-3p, mmu-miR-3107-5p, mmu-miR-3108-3p, mmu-miR-3108-5p, mmu-miR-322-3p, mmu-miR-322-5p, mmu-miR-326-3p, mmu-miR-326-5p, mmu-miR-328-3p, mmu-miR-328-5p, mmu-miR-344-3p, mmu-miR-344-5p,
mmu-miR-344d-1-5p, mmu-miR-344d-3p, mmu-miR-34b-3p, mmu-miR-34b-5p, mmu-miR-34c-3p, mmu-miR-34c-5p, mmu-miR-351-3p, mmu-miR-351-5p, mmu-miR-365-1-5p, mmu-miR-365-2-5p, mmu-miR-365-3p, mmu-miR-370-3p, mmu-miR-370-5p, mmu-miR-374b-3p, mmu-miR-374b-5p, mmu-miR-377-3p, mmu-miR-377-5p, mmu-miR-409-3p, mmu-miR-409-5p, mmu-miR-421-3p, mmu-miR-421-5p, mmu-miR-450a-1-3p, mmu-miR-450a-2-3p, mmu-miR-450a-5p, mmu-miR-450b-3p,
mmu-miR-450b-5p, mmu-miR-463-3p, mmu-miR-463-5p, mmu-miR-496a-3p, mmu-miR-496a-5p, mmu-miR-503-3p, mmu-miR-503-5p, mmu-miR-504-3p, mmu-miR-504-5p, mmu-miR-5107-3p, mmu-miR-5107-5p, mmu-miR-511-3p, mmu-miR-511-5p, mmu-miR-5115, mmu-miR-5129-3p, mmu-miR-5129-5p, mmu-miR-5132-3p, mmu-miR-5132-5p, mmu-miR-532-3p, mmu-miR-532-5p, mmu-miR-541-3p, mmu-miR-541-5p, mmu-miR-542-3p, mmu-miR-542-5p, mmu-miR-5619-3p,
mmu-miR-5619-5p, mmu-miR-5621-3p, mmu-miR-5621-5p, mmu-miR-6537-3p, mmu-miR-6537-5p, mmu-miR-6540-3p, mmu-miR-6540-5p, mmu-miR-676-3p, mmu-miR-676-5p, mmu-miR-683, mmu-miR-692, mmu-miR-693-3p, mmu-miR-693-5p, mmu-miR-744-3p, mmu-miR-744-5p, mmu-miR-7a-1-3p, mmu-miR-7a-5p, mmu-miR-877-3p, mmu-miR-877-5p, mmu-miR-878-3p, mmu-miR-878-5p, mmu-miR-879-3p, mmu-miR-879-5p, mmu-miR-880-3p, mmu-miR-880-5p,
mmu-miR-881-3p, mmu-miR-881-5p, mmu-miR-9-3p, mmu-miR-9-5p, mmu-miR-92a-1-5p, mmu-miR-92a-2-5p, mmu-miR-92a-3p, mmu-miR-93-3p, mmu-miR-93-5p, mmu-miR-99a-3p, mmu-miR-99a-5p, mmu-miR-99b-3p, mmu-miR-99b-5p, Morc1, Mov10, Mrps18c, Ms4a5, Msmp, Mstn, Msx2, Mtor, Mttp, Mtx1, Mtx2, Mvp,
Nanos3, Nek7, Neurod1, Nfatc1, Nfe2l1, Nfix, Nog, Nr0b2, Or10j5, Or4d11, Or52b4, Or5m10, Or5m11b, Or5m5, Or5m9, Orc2, Osbpl5, Ostn, Otp, Otud7b, Otx2, Pagr1a, Pank1, Pappa2, Patz1,
Pcdh11x, Pck1, Pck2, Pcnx1, Pdk4, Peli2, Pfdn6, Phactr2, Phf14, Phf21a, Phf21b, Pigb, Pigc, Pigs, Pitpnc1, Pitx2, Plekha6, Podxl2, Polg2, Pomc, Ppargc1a, Ppp1r3a, Ppp2ca, Prdm1, Prkag1,
Prl, Prox1, Prpf19, Psd3, Pum2, Rab22a, Rad21l, Rapgef6, Rbmxl1, Retreg2, Rfx3, Rictor, Rims2, Rin2, Rlig1, Rnf227, Rpl34, Rps15a-ps4, Rps17, Rps4l, Rtl3, Runx1t1, Satb2, Scaper, Schip1,
Sell, Septin5, Serinc5, Sesn1, Sfr1, Sgk1, Sgsm2, Sirt1, Sirt2, Slamf9, Slc25a14, Slc25a21, Slc25a31, Slc25a39, Slc26a6, Slc37a3, Slc38a3, Slc39a10, Slc48a1, Slitrk2, Smarcd2, Smc3, Smr3a, Snip1, Snora23,
Sod3, Sorl1, Sox5, Sox6, Sp8, Spop, Spsb3, Sqstm1, Srsf11, Stat3, Stt3a, Szt2, Taf2, Tas2r138, Tbc1d15, Tbc1d17, Tbc1d8, Tbx4, Tcf15, Tcf20, Tcp11l2, Tedc2, Tfap2d, Tfap4, Tfb2m,
Tfdp2, Tgfbrap1, Tgif1, Thra, Thsd4, Tll1, Tmem207, Tmem218, Tmem47, Tmem50a, Tnf, Tnfaip8l3, Tnfrsf1a, Tor1aip2, Trappc13, Trerf1, Trmt13, Trmt2a, Trp53i11, Tsc2, Tshz1, Tspan4, Ttc36, Ttll3, Ttyh2,
Ubald1, Ubap2l, Ubxn10, Unc5a, Usp19, Vamp3, Vamp5, Vapb, Vcan, Vegfc, Vezt, Vps45, Vps72, Wdfy2, Wipi2, Wnt2b, Ypel5, Zbed6, Zbtb16, Zc3h11a, Zdhhc17, Zeb2os, Zfp366, Zfp395, Zfp74,
Zhx2, Zmat4, Zwilch
